Cell type: Neural cell, Heart
Species: Homo sapiens
Database: CellMarker 2.0
Cell Ontology: CL:0002319
Papers: SALL3 expression balance underlies lineage biases in human induced pluripotent stem cell differentiation. Nature communications 2019 (PMID 31092818)
Tissue: Heart
Condition: normal

Marker genes (3):
- NES (nestin): experiment (PMID 31092818)
- PAX6 (paired box 6): experiment (PMID 31092818)
- SOX1 (SRY-box transcription factor 1): experiment (PMID 31092818)
